Indolent Non-Hodgkin Lymphoma
Homo sapiens, Enrichr library DisGeNET

Set type: genes associated with a disease
Resource: https://www.disgenet.org

Genes (20):
- TP53 (tumor protein p53)
- KRT20 (keratin 20)
- CLEC4D (C-type lectin domain family 4 member D)
- CDC25C (cell division cycle 25C)
- TBC1D9 (TBC1 domain family member 9)
- PIK3CD (phosphatidylinositol-4,5-bisphosphate 3-kinase catalytic subunit delta)
- CDC25A (cell division cycle 25A)
- BCL3 (BCL3 transcription coactivator)
- FH (fumarate hydratase)
- BAX (BCL2 associated X, apoptosis regulator)
- MDM2 (MDM2 proto-oncogene)
- BCL2 (BCL2 apoptosis regulator)
- CDC25B (cell division cycle 25B)
- ZAP70 (zeta chain of T cell receptor associated protein kinase 70)
- ATM (ATM serine/threonine kinase)
- IL2 (interleukin 2)
- CDKN2A (cyclin dependent kinase inhibitor 2A)
- ALX3 (ALX homeobox 3)
- MS4A1 (membrane spanning 4-domains A1)
- ABCB1 (ATP binding cassette subfamily B member 1)
